# NADH binding

Organism: Aspergillus nidulans FGSC A4
Source: Gene Ontology annotations
Aspect: molecular function
Evidence codes: IDA direct assay

Binding to the reduced form, NADH, of nicotinamide adenine dinucleotide, a coenzyme involved in many redox and biosynthetic reactions.

Shown not to apply (1):
- nmrA: enables, IDA PMID:12764138

Identifier: GO:0070404
Synonyms: NAD (reduced) binding; reduced NAD binding; reduced nicotinamide adenine dinucleotide binding
Parent terms: is a anion binding; is a NAD binding
